Relations of Homo sapiens PDX1 in curated interaction databases, through Pathway Commons

PDX1 interacts with ALK (IntAct/BioGRID) [PMID 14968112]; ATF3 (BioGRID) [PMID 21986529]; CLIC3 (BIND) [PMID 12520008]; CREB1 (HPRD) [PMID 7505393]; ERBIN (BioGRID) [PMID 33961781]; HIRA (BioGRID) [PMID 33961781]; HMGA1 (HPRD) [PMID 11834421]; IAPP (HPRD) [PMID 9115263]; MAFA (BioGRID/HPRD) [PMID 15665000]; MAPK14 (BioGRID) [PMID 23331010]; MEIS2 (HPRD) [PMID 11834421]; MLXIPL (BioGRID) [PMID 34461288]; NAV3 (BioGRID) [PMID 33961781]; NEUROD1 (HPRD) [PMID 10636926]; NPM1 (IntAct) [PMID 14968112]; PASK (IntAct) [PMID 21418524]; PBX1 (BIND/BioGRID/HPRD) [PMID 11279116, 11834421, 12520008]; PCIF1 (BioGRID/HPRD) [PMID 15121856, 17126328, 28036027]; PKNOX1 (BIND) [PMID 12520008]; PRKDC (BioGRID) [PMID 16166097]; SLC2A2 (HPRD) [PMID 8923459]; SPOP (BioGRID/HPRD) [PMID 15121856, 30449689, 33894201]; TCF3 (HPRD) [PMID 10636926]; VPS9D1 (BioGRID) [PMID 33961781]; XRCC5 (BioGRID) [PMID 16166097].
PDX1 interacts with XRCC6 (BioGRID) [PMID 16166097].